zymogen activation (GO:0031638)
Mus musculus, miEAA, GO Annotations indirect mature

microRNAs (19):
mmu-miR-125b-5p mmu-miR-3085-3p mmu-miR-9-5p mmu-miR-19b-3p mmu-miR-129-2-3p mmu-miR-3971 mmu-miR-3064-5p mmu-miR-5101 mmu-miR-712-5p mmu-miR-129-1-3p mmu-miR-1894-5p mmu-miR-1905 mmu-miR-3087-3p mmu-miR-3473c mmu-miR-149-5p mmu-miR-694 mmu-miR-125a-5p mmu-miR-692 mmu-miR-3470b
